# glucose sensor activity

Organism: Macaca mulatta
Source: Gene Ontology annotations
Aspect: molecular function
Evidence codes: IBA biological aspect of ancestor

Binding to and responding, e.g. by conformational change, to changes in the cellular level of glucose.

Genes annotated directly (1):
- GCKR (glucokinase regulator): enables, IBA

Identifier: GO:0141089
Synonyms: glucose sensing activity
Parent terms: is a molecular sensor activity
